Organism: Homo sapiens
Source: Harmonizome dataset Pathway Commons Protein-Protein Interactions
Set type: interacting protein
Association: protein-protein associations from low-throughput or high-throughput protein-protein interaction data
Measurement: association by data aggregation

Genes (250):
A2M, AAK1, ABL2, ACOX3, ACTB, ACTN4, ACVR1, ACVR1B, ACVR2B, ADAM28, ADCK1, ADK, AFF4, AHRR, ALDOA, ALPK3, ANAPC5, ANAPC7, ANP32A, ANXA2, AP2A1, AP2B1, AP2M1, AR, ARAF,
ATAD3B, ATF2, ATP2B4, ATP5F1A, ATP5F1B, ATP5F1C, AURKA, AURKB, AZI2, BMP2K, BMPR1A, BRAF, BRCA1, BRD3, BRD4, BTK, C2CD5, CAD, CAMK2B, CAMK2D, CAMK2G, CAMKK2, CCNA1, CCNA2, CCNB1,
CCNC, CCND1, CCND2, CCND3, CCNE1, CCNE2, CDK1, CDK12, CDK13, CDK2, CDK20, CDK4, CDK5, CDK6, CDK7, CDK8, CDK9, CDKN1A, CDKN1B, CLK1, COQ8A, CSK, CSNK1A1, CSNK1D, CSNK1E,
CSNK1G3, CSNK2A1, CSNK2A2, CSNK2B, CTBP2, CTDP1, DCK, DCTPP1, DDR1, DOK1, DOK2, DYRK1A, EIF2AK1, EIF2AK4, EIF3J, EPHB1, EPHB2, EPHB4, ERCC2, ERCC3, ERCC5, ESR1, FER, FGFR1, FRYL,
FUBP1, FYN, G3BP1, GAK, GANAB, GAPVD1, GFPT1, GOLGA2, GRAMD1A, GSK3A, GSK3B, GTF2E2, GTF2F1, GTF2F2, GTF2H1, GTF2H2, GTF2H3, GTF2H4, GTF2H5, HCK, HIPK1, HNF4A, HNRNPU, HRNR, HSP90AB1,
INPPL1, JAK1, JAK2, KIT, LIMK1, LIMK2, LSM14A, LYN, MAP2K2, MAP3K11, MAP3K2, MAP3K3, MAP3K4, MAP4K2, MAP4K5, MAPK1, MAPK14, MAPK3, MAPK6, MAPK9, MARK1, MARK2, MARK3, MARK4, MASP1,
MBP, MCM7, MELK, MLLT1, MNAT1, MTA1, MTOR, MYC, NCBP1, NCBP2, NCK2, NEDD4, NEK11, NEK9, NLK, NQO2, NTRK1, PAK4, PDE4A, PDHA1, PDPK1, PIP4K2C, PKMYT1, PKN1, PKN3,
PLK4, POLR2A, POLR2B, POLR2C, POLR2D, POLR2E, POLR2F, POLR2G, POLR2H, POLR2I, POLR2J, POLR2K, POLR2L, PRKAA1, PRKAB1, PRKAB2, PRKCA, PRKCB, PRKCD, PRKCQ, PRKD2, PRKDC, PSMA1, PTK2, PTK2B,
PTPN18, RADIL, RARA, RARB, RARG, RIPK2, RPA1, RPA2, RPA3, RPS6KA1, RPS6KA2, RPS6KA3, SACK1A, SEC16A, SHC1, SIK2, SIK3, SLK, SPEG, SRC, SRRM2, SSB, SSX2IP, STK16, SUPT5H,
SYK, TANK, TAOK1, TAOK3, TBK1, TBKBP1, TEC, TESK2, TGFBR1, TMEM94, TMX1, TNFRSF14, TNIK, TNK1, TNK2, TP53, TRIM8, TTN, TUBA1B, TYK2, ULK3, WEE1, XPC, YES1, ZNRD2

Set: CCNH
cyclin H. The protein encoded by this gene belongs to the highly conserved cyclin family, whose members are characterized by a dramatic periodicity in protein abundance through the cell cycle. Cyclins function as regulators of CDK kinases. Different cyclins exhibit distinct expression and degradation patterns which contribute to the temporal coordination of each mitotic event. This cyclin forms a complex with CDK7 kinase and ring finger protein MAT1. The kinase complex is able to phosphorylate CDK2 and CDC2 kinases, thus functions as a CDK-activating kinase (CAK). This cyclin and its kinase partner are components of TFIIH, as well as RNA polymerase II protein complexes. They participate in two different transcriptional regulation processes, suggesting an important link between basal transcription control and the cell cycle machinery. A pseudogene of this gene is found on chromosome 4. Alternate splicing results in multiple transcript variants.[provided by RefSeq, Nov 2010] (NCBI Entrez Gene Database, 902)
Link: http://www.ncbi.nlm.nih.gov/gene/902
